# ERCC6 (ERCC excision repair 6, chromatin remodeling factor) (part 2 of 2)

Organism: Homo sapiens
Source: TFLink, small- and large-scale evidence

Targets, continued:
MTRR, MTSS1, MTSS2, MTURN, MTUS1, MTX1, MTX2, MUC1, MUC16, MUCL3, MUL1, MUS81, MUTYH, MVB12A, MVK, MX1, MX2, MXD1, MXD4, MXI1, MXRA7, MYADM, MYBL1, MYBPC1, MYC,
MYCBP2, MYCBPAP, MYD88, MYDGF, MYG1, MYH7B, MYH9, MYL12A, MYL12B, MYL3, MYL6, MYL9, MYLIP, MYLK, MYNN, MYO10, MYO15A, MYO18A, MYO18B, MYO19, MYO1B, MYO1D, MYO1E, MYO9A, MYOCD,
MYOF, MYOM1, MYOM2, MYORG, MYOZ2, MYOZ3, MYZAP, MZF1, MZT1, MZT2A, MZT2B, N4BP1, N4BP2, NAA10, NAA15, NAA16, NAA20, NAA25, NAA30, NAA35, NAA38, NAA40, NAAA, NAB1, NAB2,
NABP1, NABP2, NACAD, NACC1, NADK2, NADSYN1, NAE1, NAF1, NAGK, NAGLU, NAGPA, NAGS, NAIF1, NAMPT, NANS, NAP1L4, NAPA, NAPB, NAPEPLD, NARF, NARS1, NASP, NAT10, NAT14, NAT9,
NATD1, NAV2, NBAS, NBEA, NBEAL1, NBL1, NBN, NBPF3, NCALD, NCAPD2, NCAPD3, NCAPG, NCAPG2, NCAPH, NCBP1, NCBP2, NCBP2AS2, NCBP3, NCKAP1, NCKAP5, NCKIPSD, NCOA1, NCOA2, NCOA3, NCOA6,
NCOA7, NCOR2, NCS1, NCSTN, NDC80, NDE1, NDEL1, NDFIP2, NDRG2, NDRG3, NDRG4, NDST1, NDST2, NDST3, NDUFA10, NDUFA11, NDUFA3, NDUFA5, NDUFA6, NDUFA9, NDUFAB1, NDUFAF1, NDUFAF2, NDUFAF3, NDUFAF5,
NDUFAF6, NDUFAF8, NDUFB11, NDUFB2, NDUFB5, NDUFB9, NDUFC1, NDUFS2, NDUFS3, NDUFS6, NDUFS7, NDUFV2, NDUFV3, NECAB3, NECAP1, NECAP2, NECTIN3, NEDD1, NEDD4, NEGR1, NEIL2, NEK1, NEK5, NEK6, NEK7,
NEK8, NELFA, NELFB, NELFCD, NEMF, NEMP1, NEMP2, NENF, NES, NET1, NETO2, NEURL1B, NEURL2, NF1, NF2, NFASC, NFAT5, NFATC3, NFATC4, NFE2, NFE2L1, NFE2L2, NFE2L3, NFIA, NFIB,
NFIL3, NFIX, NFKB1, NFKB2, NFKBIA, NFKBID, NFKBIE, NFKBIL1, NFKBIZ, NFS1, NFX1, NFYA, NFYC, NGLY1, NGRN, NHEJ1, NHERF2, NHLRC3, NHSL3, NIBAN2, NICN1, NID2, NIF3L1, NIFK, NIN,
NINJ1, NINJ2, NIP7, NIPAL1, NIPSNAP1, NIPSNAP2, NISCH, NIT1, NIT2, NKAIN1, NKAPD1, NKAPL, NKIRAS2, NKTR, NKX6-1, NLE1, NLGN1, NLK, NLRC5, NLRP12, NLRX1, NMD3, NME2, NME6, NMNAT1,
NMRAL1, NMT1, NMU, NNMT, NNT, NOB1, NOC3L, NOC4L, NOCT, NOD1, NOD2, NOG, NOL3, NOL4L, NOL6, NOL8, NOL9, NOP14, NOP2, NOP56, NOPCHAP1, NOS1AP, NOTUM, NOVA1, NOX4,
NOX5, NOXA1, NOXO1, NPAS2, NPAS3, NPAS4, NPAT, NPBWR2, NPC1, NPEPL1, NPEPPS, NPHP1, NPHP3, NPHP4, NPIPB2, NPL, NPLOC4, NPRL3, NPTN, NPTX1, NPY, NPY1R, NR1D1, NR1H3, NR1I2,
NR1I3, NR2C1, NR2C2, NR2F1, NR2F2, NR3C1, NR3C2, NR4A2, NR4A3, NR6A1, NRBF2, NRBP1, NRCAM, NRDE2, NREP, NRF1, NRG1, NRG2, NRG4, NRGN, NRM, NRN1, NRN1L, NRP1, NRP2,
NRSN2, NRXN2, NSD1, NSD2, NSD3, NSFL1C, NSMAF, NSMCE2, NSRP1, NSUN2, NSUN6, NT5C, NT5C1A, NT5C2, NT5C3B, NT5E, NT5M, NTAN1, NTAQ1, NTF3, NTHL1, NTMT1, NTN3, NTNG1, NTPCR,
NUAK1, NUB1, NUBP2, NUBPL, NUCB1, NUCB2, NUCKS1, NUCLEOLIN, NUDC, NUDCD2, NUDCD3, NUDT1, NUDT16, NUDT18, NUDT22, NUDT3, NUDT4, NUDT4B, NUDT5, NUF2, NUFIP1, NUMB, NUMBL, NUP153, NUP155,
NUP160, NUP188, NUP43, NUP58, NUP62, NUP93, NUS1, NUTF2, NVL, NWD2, NXF1, NXN, NXPE3, NXPH3, NXT1, NXT2, NYAP1, OARD1, OAS3, OAZ1, OAZ2, OCC1, OCEL1, OCIAD1, ODAD1,
ODC1, ODF2, ODF2L, OFD1, OGA, OGDH, OGFOD2, OGFOD3, OGT, OLA1, OLFML2B, OLR1, OPALIN, OPRM1, OPTN, OR1C1, OR1N2, OR2V1, OR51B5, ORAI1, ORAI3, ORC2, ORC6, ORMDL3, OSBP2,
OSBPL10, OSBPL11, OSBPL1A, OSBPL2, OSBPL3, OSBPL7, OSBPL9, OSCAR, OSCP1, OSGEPL1, OSGIN1, OSGIN2, OSMR, OSR1, OSR2, OST4, OSTC, OSTM1, OTUB1, OTUD1, OTUD3, OTUD4, OTUD6B, OTUD7B, OTULIN,
OTX1, OVOL2, OXLD1, OXNAD1, OXSM, OXSR1, P2RX4, P2RX6, P3H1, P3H2, P3H3, P3H4, P4HB, P4HTM, PA2G4, PABPC1, PABPC1L, PABPC4, PABPN1, PACRG, PACRGL, PACS1, PACSIN2, PADI1, PAF1,
PAFAH1B3, PAG1, PAICS, PAIP2, PAK1IP1, PAK5, PAK6, PALLD, PALM2AKAP2, PALM3, PALS1, PAM, PAM16, PAN2, PAN3, PANK1, PANK2, PANK3, PAPOLG, PAPSS1, PAPSS2, PAQR3, PAQR4, PAQR5, PARD3,
PARD3B, PARK7, PARL, PARN, PARP1, PARP12, PARP15, PARP2, PARP6, PARP8, PARP9, PASK, PATJ, PATL1, PATL2, PATZ1, PAWR, PAX1, PAXBP1, PAXX, PBRM1, PBX1, PBX3, PC, PCBD2,
PCBP1, PCBP2, PCBP3, PCBP4, PCCA, PCDH10, PCDH9, PCDHB16, PCED1B, PCGF2, PCGF3, PCGF6, PCID2, PCIF1, PCK2, PCLAF, PCLO, PCMTD1, PCMTD2, PCNA, PCNP, PCNT, PCNX1, PCNX2, PCNX3,
PCNX4, PCOLCE, PCSK6, PCSK7, PCTP, PCYOX1, PCYOX1L, PCYT1A, PCYT2, PDAP1, PDCD10, PDCD1LG2, PDCD2L, PDCD6IP, PDCL3, PDE11A, PDE3A, PDE4A, PDE4B, PDE4C, PDE4D, PDE6D, PDE7A, PDGFA, PDGFC,
PDHA1, PDHX, PDIA6, PDK1, PDK2, PDLIM3, PDLIM5, PDPK1, PDPR, PDS5A, PDS5B, PDSS1, PDSS2, PDXDC1, PDXK, PDXP, PDZD2, PDZD7, PEA15, PEAK1, PEAR1, PEBP1, PECR, PEG10, PELI2,
PELI3, PELO, PELP1, PEMT, PEPD, PER2, PET117, PEX1, PEX11B, PEX11G, PEX13, PEX2, PEX26, PEX3, PEX5, PEX6, PFDN2, PFDN4, PFKL, PFKP, PFN1, PFN2, PFN4, PGAM1, PGAM5,
PGBD1, PGBD2, PGBD3, PGBD4, PGD, PGLYRP1, PGM1, PGM2, PGM2L1, PGP, PGPEP1, PGRMC1, PGS1, PHACTR1, PHACTR4, PHB2, PHC1, PHC2, PHETA2, PHF11, PHF12, PHF19, PHF2, PHF20, PHF20L1,
PHF21A, PHF23, PHF3, PHGDH, PHIP, PHKB, PHKG2, PHLDA2, PHLDB1, PHLDB2, PHLPP1, PHLPP2, PHOSPHO1, PHOSPHO2, PHRF1, PHTF1, PHTF2, PHYH, PI4K2A, PI4KB, PIAS1, PIAS3, PIAS4, PIBF1, PICALM,
PIDD1, PIERCE1, PIEZO2, PIGC, PIGH, PIGL, PIGO, PIGP, PIGQ, PIGT, PIGU, PIGV, PIH1D1, PIH1D2, PIK3C2B, PIK3CA, PIK3CB, PIK3CD, PIK3R1, PIK3R2, PIK3R3, PIKFYVE, PIM1, PIM3, PIMREG,
PINK1, PINLYP, PINX1, PIP4K2A, PIP4K2B, PIP4K2C, PIP4P1, PIP4P2, PIP5K1A, PIP5KL1, PIPOX, PISD, PITHD1, PITPNC1, PITX2, PIWIL4, PJVK, PKD1L1, PKD1L2, PKD2, PKD2L2, PKDCC, PKIB, PKIG, PKM,
PKMYT1, PKN1, PKN2, PKN3, PKP2, PKP3, PKP4, PLA2G12A, PLA2G4B, PLA2G4C, PLA2G4D, PLA2G4E, PLA2G7, PLAA, PLAC8, PLAG1, PLAGL2, PLAU, PLBD2, PLCB1, PLCB3, PLCB4, PLCD1, PLCD3, PLCG1,
PLCG2, PLCH1, PLCL1, PLCXD2, PLD1, PLD3, PLEC, PLEKHA3, PLEKHA5, PLEKHA6, PLEKHA8, PLEKHF1, PLEKHF2, PLEKHG2, PLEKHG4, PLEKHG7, PLEKHH1, PLEKHH2, PLEKHH3, PLEKHM1, PLEKHM3, PLEKHO1, PLEKHO2, PLIN2, PLIN3,
PLLP, PLOD2, PLOD3, PLPBP, PLPP1, PLPP4, PLPP5, PLPPR2, PLPPR5, PLRG1, PLSCR1, PLSCR4, PLXDC1, PLXDC2, PLXNA4, PLXNB2, PLXNC1, PLXND1, PM20D2, PMAIP1, PMEL, PMEPA1, PMF1, PML, PMM2,
PMP22, PMS2, PNKP, PNMA1, PNO1, PNP, PNPLA3, PNPLA6, PNPLA7, PNPO, PNRC1, PNRC2, POC1B, PODNL1, POFUT1, POFUT2, POFUT3, POGK, POGLUT3, POGZ, POLA2, POLD1, POLD3, POLDIP2, POLE,
POLE2, POLE3, POLE4, POLG, POLH, POLK, POLM, POLR1B, POLR1C, POLR1D, POLR1H, POLR2A, POLR2B, POLR2C, POLR2D, POLR2I, POLR2L, POLR2M, POLR3C, POLR3D, POLR3E, POLR3F, POLR3G, POLR3GL, POLR3H,
POLR3K, POM121L12, POMGNT1, POMK, POMP, POMT2, PON2, POP7, POPDC3, POR, PORCN, POU2F1, POU2F2, POU3F1, POU5F1, POU6F2, PPA1, PPA2, PPAN, PPARA, PPARD, PPARGC1A, PPARGC1B, PPAT, PPCDC,
PPCS, PPDPF, PPEF1, PPFIA1, PPFIA4, PPFIBP1, PPFIBP2, PPHLN1, PPIA, PPIB, PPIC, PPID, PPIG, PPIH, PPIL3, PPIP5K2, PPM1B, PPM1E, PPM1F, PPM1J, PPM1L, PPM1M, PPM1N, PPME1, PPOX,
PPP1CA, PPP1CB, PPP1R10, PPP1R11, PPP1R12A, PPP1R12B, PPP1R13B, PPP1R13L, PPP1R14B, PPP1R15A, PPP1R16B, PPP1R18, PPP1R1A, PPP1R1C, PPP1R35, PPP1R37, PPP1R3C, PPP1R3D, PPP1R3E, PPP1R7, PPP1R8, PPP1R9B, PPP2CA, PPP2CB, PPP2R1B,
PPP2R2A, PPP2R3A, PPP2R5A, PPP2R5B, PPP2R5C, PPP2R5D, PPP2R5E, PPP3CA, PPP3CB, PPP3R1, PPP4C, PPP4R1, PPP4R2, PPP4R3A, PPP5C, PPP5D1P, PPP6C, PPP6R1, PPP6R2, PPP6R3, PPRC1, PPTC7, PRB2, PRCC, PRCP,
PRDM10, PRDM12, PRDM15, PRDM4, PRDM8, PRDX1, PRDX3, PRDX4, PRDX5, PRELID2, PREPL, PREX1, PRICKLE4, PRIM2, PRIMPOL, PRKAA1, PRKAB1, PRKAB2, PRKACB, PRKAG1, PRKAG2, PRKAR1A, PRKCE, PRKCG, PRKCH,
PRKCZ, PRKD2, PRKD3, PRKDC, PRKG1, PRKN, PRKRA, PRKRIP1, PRMT1, PRMT2IP, PRMT3, PRMT5, PRMT7, PRMT8, PRMT9, PRNP, PROC, PROCA1, PROKR1, PROS1, PROSER1, PROSER3, PRP4K, PRPF31, PRPF38B,
PRPF40A, PRPF40B, PRPF8, PRPSAP1, PRPSAP2, PRR12, PRR14L, PRR16, PRR3, PRR5L, PRRC2A, PRRC2C, PRRG4, PRSS12, PRSS2, PRSS23, PRSS27, PRSS36, PRSS8, PRTFDC1, PRTG, PRUNE1, PRUNE2, PRXL2C, PSCA,
PSEN1, PSEN2, PSG6, PSG8, PSMA3, PSMA4, PSMA5, PSMA7, PSMB11, PSMB3, PSMB4, PSMB6, PSMB9, PSMC2, PSMC3, PSMC3IP, PSMC5, PSMC6, PSMD1, PSMD11, PSMD12, PSMD2, PSMD3, PSMD4, PSMD5,
PSMD6, PSMD8, PSMD9, PSME1, PSME3, PSME3IP1, PSME4, PSMF1, PSMG2, PSMG3, PSORS1C1, PSPC1, PSPH, PSRC1, PSTK, PTAR1, PTBP2, PTCH1, PTCH2, PTCHD3, PTDSS1, PTEN, PTGDR, PTGDR2, PTGDS,
PTGER4, PTGES2, PTGES3L, PTGFR, PTGFRN, PTGIR, PTGIS, PTGR1, PTGR3, PTH1R, PTK2, PTK2B, PTK6, PTMA, PTOV1, PTP4A2, PTPA, PTPN1, PTPN11, PTPN12, PTPN14, PTPN18, PTPN4, PTPN9, PTPRA,
PTPRB, PTPRF, PTPRG, PTPRH, PTPRK, PTPRO, PTPRS, PTPRT, PTPRU, PTRH2, PTRHD1, PTS, PUF60, PUM1, PUM2, PURB, PUS7, PUSL1, PWWP2A, PWWP3A, PXK, PXMP2, PXT1, PYCR2, PYCR3,
PYGB, PYGL, PYGO1, PYM1, PYURF, PYY, QARS1, QDPR, QNG1, QPCT, QPCTL, QRICH1, QSER1, QSOX1, QSOX2, QTMAN, QTRT2, R3HCC1, R3HDM2, RAB11A, RAB11FIP2, RAB11FIP3, RAB11FIP5, RAB13, RAB14,
RAB15, RAB18, RAB19, RAB1B, RAB20, RAB23, RAB26, RAB27A, RAB28, RAB29, RAB31, RAB32, RAB34, RAB35, RAB38, RAB39B, RAB3D, RAB3IP, RAB40B, RAB40C, RAB43, RAB4A, RAB4B, RAB5IF, RAB6A,
RAB7A, RAB8A, RABAC1, RABEP2, RABEPK, RABGAP1L, RABGGTA, RABGGTB, RABL2A, RAC1, RAC3, RACK1, RAD1, RAD21, RAD23B, RAD50, RAD51, RAD51AP1, RAD51D, RAD52, RAD54B, RAD54L, RAD9A, RAE1, RAG1,
RAI1, RAI14, RALA, RALB, RALBP1, RALGAPA1, RALGAPA2, RALGAPB, RALGDS, RALGPS1, RALY, RAN, RANBP17, RANBP2, RANBP3, RANBP9, RANGAP1, RAP1A, RAP1B, RAP1GAP, RAP2A, RAP2C, RAPGEF1, RAPGEF2, RAPGEF3,
RAPGEFL1, RAPH1, RARA, RARG, RARRES1, RASA1, RASA2, RASD1, RASGEF1B, RASGRP3, RASL10B, RASL11A, RASL11B, RASL12, RASSF1, RASSF2, RASSF3, RASSF4, RASSF7, RASSF8, RAVER1, RAVER2, RB1CC1, RBAK, RBAK-RBAKDN,
RBBP4, RBBP5, RBBP6, RBBP7, RBCK1, RBKS, RBL2, RBM10, RBM14, RBM15, RBM17, RBM18, RBM24, RBM25, RBM28, RBM33, RBM38, RBM39, RBM42, RBM45, RBM48, RBM4B, RBM6, RBMS1, RBPJ,
RBSN, RBX1, RC3H2, RCAN1, RCBTB2, RCC1, RCC2, RCCD1, RCL1, RCN1, RCN2, RCOR1, RCOR3, RCSD1, RDH10, RDH11, RDH13, RDH5, RDX, RECK, RECQL, REEP2, REEP4, REEP5, REL,
RELA, RELB, RELL1, RELT, REPIN1, RER1, RERE, RERGL, RESF1, REST, RETREG1, RETREG2, RETREG3, REV1, REV3L, REX1BD, REXO2, REXO4, REXO5, RFC1, RFC2, RFC3, RFESD, RFFL, RFLNA,
RFNG, RFPL3S, RFWD3, RFX2, RFX5, RFXANK, RFXAP, RGL2, RGMB, RGP1, RGS12, RGS2, RGS20, RGS3, RGS4, RGS5, RGS6, RGS9, RHBDD2, RHBDF1, RHBDF2, RHCE, RHCG, RHEB, RHNO1,
RHOBTB2, RHOBTB3, RHOC, RHOF, RHOG, RHOH, RHOJ, RHOQ, RHOT1, RHOT2, RIBC1, RIC1, RIC8B, RIGI, RIIAD1, RILPL2, RIMBP2, RIMKLA, RIMKLB, RIMS1, RIMS2, RIMS3, RIN1, RIN2, RING1,
RINT1, RIOX1, RIOX2, RIPK2, RIPOR1, RITA1, RLBP1, RMC1, RMDN1, RMDN2, RMDN3, RMI1, RMI2, RMND5B, RMP64, RNASE11, RNASE4, RNASEH2C, RNASET2, RND1, RND2, RND3, RNF10, RNF103, RNF11,
RNF111, RNF112, RNF113A, RNF114, RNF115, RNF121, RNF130, RNF139, RNF14, RNF141, RNF144A, RNF145, RNF146, RNF149, RNF167, RNF168, RNF169, RNF175, RNF182, RNF187, RNF213, RNF214, RNF215, RNF216, RNF220,
RNF32, RNF38, RNF4, RNF40, RNF44, RNF6, RNFT1, RNFT2, RNGTT, RNH1, RNMT, RNPC3, RNPEP, RNPS1, RO60, ROBO1, ROCK1, ROCK2, ROM1, ROMO1, ROR1, ROR2, RP1, RP9, RPAP2,
RPGR, RPL10, RPL13, RPL14, RPL17, RPL17-C18orf32, RPL18A, RPL19, RPL26L1, RPL27, RPL27A, RPL3, RPL30, RPL31, RPL34, RPL36AL, RPL37, RPL38, RPL39L, RPL3L, RPL4, RPL41, RPL6, RPL7, RPL7A,
RPL9, RPLP1, RPN1, RPN2, RPP21, RPP38, RPRD1A, RPRM, RPS10, RPS10-NUDT3, RPS13, RPS15, RPS15A, RPS16, RPS17, RPS19, RPS2, RPS20, RPS23, RPS24, RPS26, RPS27, RPS27L, RPS29, RPS3,
RPS3A, RPS5, RPS6KA1, RPS7, RPS8, RPS9, RPTOR, RPUSD1, RRAD, RRAGA, RRAGC, RRAGD, RRAS2, RRBP1, RRM2, RRP1, RRP12, RRP36, RRP7A, RRP8, RSAD1, RSBN1L, RSF1, RSKR, RSPH6A,
RSPO1, RSPRY1, RSRC1, RSRC2, RSRP1, RTCA, RTEL1-TNFRSF6B, RTF1, RTF2, RTKN, RTL9, RTN2, RTN3, RTN4, RTN4RL2, RTRAF, RTTN, RUBCN, RUFY1, RUFY3, RUNDC1, RUNDC3A, RUNX1, RUNX1T1, RUSC1,
RUSC2, RUSF1, RUVBL1, RUVBL2, RWDD2B, RWDD3, RXFP3, RXRG, RXYLT1, RYBP, RYK, RYR3, S100A1, S100A10, S100A11, S100A13, S100A2, S100A4, S100A6, SACK1C, SACM1L, SAE1, SALL1, SALL2, SALL4,
SAMD10, SAMD11, SAMD13, SAMD14, SAMD15, SAMD4A, SAMD4B, SAMD8, SAMM50, SAMTOR, SANBR, SAP30, SAP30L, SAR1A, SARAF, SARM1, SARS1, SART1, SAT1, SATB2, SATL1, SAXO1, SAXO2, SAXO4, SBDS,
SBF2, SBK1, SBNO1, SBNO2, SCAF11, SCAF4, SCAF8, SCAMP2, SCAMP3, SCAMP5, SCAND1, SCAP, SCD5, SCFD1, SCG2, SCG5, SCML1, SCN1B, SCN5A, SCN8A, SCN9A, SCNM1, SCNN1A, SCNN1D, SCO2,
SCOC, SCP2, SCRIB, SCRN1, SCRN2, SCRT1, SCYL1, SCYL2, SCYL3, SDC4, SDCBP, SDF4, SDHAF2, SDHAF4, SDHD, SDK2, SDR39U1, SEC11A, SEC11C, SEC14L1, SEC16B, SEC22A, SEC22B, SEC22C, SEC23A,
SEC24A, SEC24D, SEC31A, SEC61A1, SEC61A2, SEC61B, SEC63, SECISBP2, SECISBP2L, SECTM1, SEH1L, SEL1L2, SEL1L3, SELENOF, SELENOH, SELENOI, SELENOM, SELENOO, SELENOS, SELENOT, SELENOW, SEM1, SEMA3B, SEMA3C, SEMA3D,
SEMA4A, SEMA4B, SEMA4C, SEMA4D, SEMA4F, SEMA4G, SEMA5A, SEMA5B, SEMA6C, SEMA6D, SEMA7A, SEMG1, SENP3, SENP5, SENP6, SENP8, SEPHS1, SEPSECS, SEPTIN10, SEPTIN3, SEPTIN4, SEPTIN5, SEPTIN8, SEPTIN9, SERBP1,
SERINC5, SERP1, SERPINB7, SERPINB8, SERPINE2, SERPINH1, SERPINI1, SERTAD2, SERTAD3, SERTM1, SESN1, SET, SETD1B, SETD5, SETDB1, SETSIP, SEZ6L2, SF1, SF3A1, SF3A3, SF3B2, SF3B4, SFI1, SFPQ, SFR1,
SFSWAP, SFT2D2, SFXN1, SGCZ, SGK1, SGK2, SGK3, SGMS1, SGMS2, SGO2, SGPL1, SGPP1, SGSH, SGSM3, SGTA, SH2B1, SH2D1B, SH2D3C, SH2D4A, SH2D5, SH2D6, SH2D7, SH3BGR, SH3BP1, SH3BP2,
SH3BP4, SH3BP5L, SH3D19, SH3GL1, SH3GL2, SH3GL3, SH3GLB2, SH3PXD2A, SH3RF1, SH3RF3, SH3TC1, SH3YL1, SHC1, SHC4, SHCBP1, SHF, SHISA4, SHISA5, SHISAL2A, SHKBP1, SHLD2, SHMT1, SHMT2, SHOC2, SHOX2,
SHROOM1, SHROOM2, SHROOM3, SIAH1, SIAH2, SIDT2, SIGMAR1, SIKE1, SIL1, SIM1, SIM2, SIN3A, SIN3B, SINHCAF, SIPA1, SIPA1L1, SIPA1L3, SIRAL2, SIRT1, SIRT2, SIRT4, SIRT5, SIRT7, SIX1, SIX2,
SKIDA1, SKIL, SKP1, SLBP, SLC10A7, SLC12A2, SLC12A4, SLC12A5, SLC12A6, SLC13A3, SLC15A4, SLC16A1, SLC16A3, SLC17A5, SLC17A7, SLC18B1, SLC19A1, SLC1A5, SLC20A1, SLC20A2, SLC22A15, SLC22A16, SLC22A17, SLC23A1, SLC23A2,
SLC25A1, SLC25A11, SLC25A12, SLC25A13, SLC25A15, SLC25A16, SLC25A20, SLC25A21, SLC25A23, SLC25A24, SLC25A25, SLC25A36, SLC25A37, SLC25A39, SLC25A40, SLC25A42, SLC25A5, SLC26A11, SLC26A2, SLC26A6, SLC27A3, SLC27A4, SLC29A1, SLC29A2, SLC29A3,
SLC2A11, SLC2A13, SLC2A3, SLC2A4RG, SLC2A5, SLC2A6, SLC2A8, SLC2A9, SLC30A1, SLC30A10, SLC30A7, SLC31A1, SLC33A2, SLC35A3, SLC35A4, SLC35A5, SLC35B1, SLC35B2, SLC35B4, SLC35D1, SLC35D2, SLC35D4, SLC35E3, SLC35E4, SLC35F2,
SLC35F6, SLC35G2, SLC35H1, SLC36A4, SLC37A3, SLC38A10, SLC38A12, SLC38A2, SLC38A7, SLC39A1, SLC39A10, SLC39A11, SLC39A13, SLC39A14, SLC39A3, SLC39A7, SLC39A8, SLC3A2, SLC41A2, SLC43A3, SLC44A1, SLC44A3, SLC46A1, SLC46A3, SLC47A2,
SLC48A1, SLC4A10, SLC4A11, SLC4A2, SLC4A3, SLC4A4, SLC4A8, SLC50A1, SLC5A3, SLC5A6, SLC61A1, SLC66A3, SLC6A12, SLC6A13, SLC6A15, SLC6A16, SLC6A20, SLC6A6, SLC71A3P, SLC7A6, SLC7A8, SLC8A1, SLC8B1, SLC9A1, SLC9A2,
SLC9A5, SLC9A6, SLC9A7, SLC9A8, SLC9B2, SLC9D1, SLCO3A1, SLIRP, SLIT2, SLK, SLMAP, SLTM, SLX4, SLX4IP, SLX9, SMAD1, SMAD2, SMAD3, SMAD4, SMAD5, SMAD6, SMAD7, SMAGP, SMAP1, SMAP2,
SMARCA5, SMARCB1, SMARCC1, SMARCC2, SMARCD1, SMARCD2, SMARCD3, SMARCE1, SMC1A, SMC4, SMC5, SMC6, SMCHD1, SMCO2, SMCO4, SMDT1, SMG5, SMG8, SMG9, SMIM10L1, SMIM12, SMIM13, SMIM14, SMIM19, SMIM2,
SMIM20, SMIM29, SMIM43, SMIM8, SMKR1, SMOX, SMPD1, SMPD4, SMPDL3B, SMTN, SMU1, SMURF2, SMYD1, SMYD2, SMYD3, SMYD5, SNAP23, SNAP47, SNAPC2, SNAPC5, SNAPIN, SNCA, SNCAIP, SNCB, SND1,
SNF8, SNIP1, SNRK, SNRNP25, SNRPA1, SNRPB, SNRPD1, SNRPD2, SNRPE, SNTG1, SNU13, SNUPN, SNX1, SNX12, SNX13, SNX14, SNX15, SNX16, SNX19, SNX2, SNX21, SNX24, SNX25, SNX27, SNX29,
SNX3, SNX33, SNX5, SNX6, SNX7, SNX8, SOAT1, SOAT2, SOCS2, SOCS5, SOD2, SON, SORBS1, SORBS3, SORT1, SOS2, SOWAHC, SOX18, SOX5, SOX6, SOX7, SP1, SP3, SP5, SPA17,
SPAAR, SPACA9, SPAG1, SPAG4, SPAG5, SPAG7, SPAG9, SPARC, SPART, SPAST, SPATA1, SPATA13, SPATA2, SPATA20, SPATA24, SPATA25, SPATA6, SPATC1L, SPC24, SPCS1, SPCS3, SPDL1, SPECC1, SPECC1L, SPEG,
SPEN, SPESP1, SPG11, SPG21, SPHK1, SPHK2, SPI1, SPIDR, SPIN4, SPINDOC, SPINK2, SPINK4, SPIRE1, SPIRE2, SPMAP2L, SPMIP4, SPMIP9, SPO11, SPOCD1, SPOCK1, SPOCK3, SPOPL, SPPL2B, SPPL3, SPR,
SPRED1, SPRED2, SPRED3, SPRING, SPRY2, SPRY4, SPRYD3, SPRYD7, SPSB2, SPSB3, SPTA1, SPTBN1, SPTBN4, SPTBN5, SPX, SQOR, SQSTM1, SRA1, SRARP, SRCIN1, SRD5A1, SREBF1, SRF, SRFBP1, SRGN,
SRI, SRP19, SRP68, SRPK2, SRPRA, SRPRB, SRRD, SRRM1, SRRM2, SRRM3, SRRT, SRSF1, SRSF11, SRSF2, SRSF4, SRSF5, SRSF6, SRSF9, SRXN1, SS18, SS18L1, SS18L2, SSB, SSBP1, SSBP2,
SSBP3, SSC4D, SSC5D, SSH2, SSH3, SSNA1, SSPN, SSR3, SSRP1, SSU72, SSX2IP, ST18, ST3GAL1, ST3GAL3, ST3GAL4, ST3GAL5, ST3GAL6, ST6GAL1, ST6GAL2, ST6GALNAC2, ST6GALNAC4, ST7, ST7L, ST8SIA1, STAC,
STAG2, STAG3, STAM, STAM2, STAMBP, STARD13, STARD3, STARD3NL, STARD4, STARD5, STARD8, STARD9, STAT1, STAT5A, STAT5B, STAT6, STAU1, STAU2, STC1, STEAP1, STEAP1B, STEAP2, STEAP3, STIL, STIM1,
STIM2, STIMATE, STIMATE-MUSTN1, STIP1, STK10, STK11, STK16, STK17A, STK17B, STK24, STK3, STK32A, STK32B, STK32C, STK35, STK38, STK4, STK40, STKLD1, STMN1, STMP1, STN1, STOM, STOML1, STON1,
STOX1, STPG1, STPG2, STPG4, STRADA, STRIP2, STRN, STRN4, STT3A, STUB1, STUM, STX16, STX16-NPEPL1, STX17, STX18, STX3, STX4, STX6, STX7, STXBP1, STXBP6, STYX, SUB1, SUCLA2, SUCLG1,
SUCLG2, SUCO, SUFU, SUGCT, SUGP2, SULF2, SULT2B1, SULT6B1, SUMF2, SUMO1, SUMO2, SUMO3, SUN1, SUN2, SUN3, SUOX, SUPT16H, SUPT20H, SUPT4H1, SUPT5H, SURF1, SURF2, SURF4, SURF6, SUSD1,
SUSD3, SUSD4, SUSD5, SUZ12, SV2A, SVBP, SVIL, SVIP, SWI5, SWSAP1, SYCE2, SYCE3, SYCP2, SYDE1, SYDE2, SYF2, SYMPK, SYNE1, SYNE2, SYNGAP1, SYNGR3, SYNJ1, SYNJ2, SYNJ2BP, SYNJ2BP-COX16,
SYNM, SYNPO2, SYNRG, SYPL1, SYS1, SYS1-DBNDD2, SYT12, SYT14, SYT5, SYT7, SYTL1, SYTL2, SYVN1, SZRD1, SZT2, TAB1, TADA3, TAF10, TAF12, TAF15, TAF1A, TAF1B, TAF1C, TAF3, TAF4,
TAF5, TAF6L, TAFA1, TAFA2, TAGLN2, TALDO1, TANC1, TANGO2, TANGO6, TAOK1, TAOK2, TAP1, TAPT1, TARBP2, TARDBP, TARS1, TARS2, TARS3, TAS1R1, TAS1R3, TAS2R1, TASOR2, TATDN1, TATDN2, TBC1D1,
TBC1D10A, TBC1D14, TBC1D15, TBC1D17, TBC1D2, TBC1D20, TBC1D22A, TBC1D22B, TBC1D25, TBC1D2B, TBC1D30, TBC1D5, TBC1D8, TBC1D8B, TBC1D9, TBC1D9B, TBCA, TBCB, TBCC, TBCCD1, TBCD, TBKBP1, TBL1X, TBL2, TBX15,
TBX18, TBX2, TBX3, TBX6, TBXA2R, TCAF1, TCEA1, TCEA2, TCEAL9, TCEANC2, TCF12, TCF19, TCF21, TCF4, TCF7, TCF7L1, TCF7L2, TCHH, TCP1, TCP11L1, TCP11L2, TCTA, TCTN1, TDH, TDP1,
TDP2, TDRD3, TDRD7, TEAD2, TEAD3, TEAD4, TEC, TECPR2, TEF, TEFM, TEKT3, TEKT4, TELO2, TEN1, TENM2, TENM3, TENT2, TENT4A, TENT4B, TENT5A, TENT5C, TENT5D, TEPSIN, TERB1, TERF2,
TES, TESMIN, TET2, TET3, TEX10, TEX2, TEX26, TEX261, TEX264, TEX38, TEX53, TEX55, TFAM, TFAP2A, TFAP2C, TFAP4, TFB2M, TFCP2, TFDP2, TFEB, TFF1, TFG, TFPI2, TFPT, TFR2,
TG, TGFB1, TGFB1I1, TGFB2, TGFBI, TGFBR2, TGFBR3, TGIF1, TGIF2, TGIF2-RAB5IF, TGM2, TGOLN2, TGS1, THADA, THAP1, THAP12, THAP3, THBD, THBS1, THBS3, THBS4, THEM4, THEM5, THEM6, THEMIS2,
THOC2, THOC5, THOC7, THOP1, THRAP3, THSD1, THSD4, THSD7A, THTPA, TIA1, TIAM1, TICAM1, TICAM2, TIFA, TIGAR, TIGD2, TIGD3, TIGD4, TIGD7, TIMELESS, TIMM50, TIMM8A, TIMP2, TIMP3, TINAGL1,
TINF2, TIPARP, TIPE2, TIPIN, TIPRL, TJP2, TK2, TKFC, TLCD1, TLCD3A, TLCD3B, TLCD4, TLCD4-RWDD3, TLCD5, TLDC2, TLE1, TLE3, TLE4, TLE5, TLE6, TLK2, TLN1, TLN2, TLR10, TLR5,
TM2D2, TM2D3, TM4SF1, TM4SF4, TM7SF3, TM9SF3, TM9SF4, TMA7, TMBIM1, TMBIM4, TMBIM6, TMC4, TMC7, TMCC2, TMCO4, TMCO5A, TMCO6, TMED1, TMED2, TMED3, TMED5, TMED7, TMEFF1, TMEFF2, TMEM101,
TMEM105, TMEM106A, TMEM106B, TMEM106C, TMEM108, TMEM109, TMEM11, TMEM114, TMEM115, TMEM123, TMEM126A, TMEM127, TMEM128, TMEM131, TMEM131L, TMEM132B, TMEM135, TMEM138, TMEM141, TMEM145, TMEM14A, TMEM14EP, TMEM150A, TMEM156, TMEM160,
TMEM161A, TMEM169, TMEM171, TMEM175, TMEM177, TMEM179B, TMEM182, TMEM183A, TMEM184B, TMEM184C, TMEM185B, TMEM200B, TMEM201, TMEM208, TMEM214, TMEM217, TMEM219, TMEM222, TMEM223, TMEM230, TMEM231, TMEM237, TMEM243, TMEM245, TMEM248,
TMEM25, TMEM254, TMEM255B, TMEM258, TMEM259, TMEM263, TMEM265, TMEM266, TMEM268, TMEM269, TMEM33, TMEM37, TMEM38B, TMEM39A, TMEM39B, TMEM41A, TMEM41B, TMEM44, TMEM45A, TMEM50B, TMEM51, TMEM53, TMEM54, TMEM59, TMEM59L,
TMEM60, TMEM63B, TMEM64, TMEM68, TMEM69, TMEM70, TMEM79, TMEM80, TMEM86A, TMEM87A, TMEM8B, TMEM91, TMEM92, TMEM97, TMOD1, TMOD2, TMPO, TMPPE, TMSB15A, TMSB15B, TMTC1, TMUB1, TMX1, TMX3, TMX4,
TNC, TNFAIP1, TNFAIP8, TNFRSF10A, TNFRSF10D, TNFRSF11B, TNFRSF12A, TNFRSF19, TNFRSF1A, TNFRSF21, TNFRSF4, TNFRSF8, TNFRSF9, TNFSF13B, TNFSF14, TNFSF9, TNIP1, TNIP2, TNK2, TNKS, TNNC2, TNNI3K, TNNT2, TNP2, TNPO1,
TNPO2, TNPO3, TNRC18, TNRC6B, TNRC6C, TNS1, TNS3, TOB1, TOE1, TOGARAM1, TOM1, TOMM22, TOMM40, TOMM40L, TOMM5, TOMM6, TOP1, TOP1MT, TOP2B, TOP3B, TOP6BL, TOPBP1, TOPORS, TOR1A, TOR1AIP1,
TOR1B, TOX2, TP53BP2, TP53I13, TP53I3, TP53INP2, TPBG, TPCN2, TPGS2, TPH2, TPI1, TPK1, TPM1, TPM2, TPM3, TPRA1, TPRG1, TPRKB, TPRN, TPST1, TPST2, TPT1, TRA2B, TRABD2A, TRADD,
TRAF1, TRAF3, TRAF7, TRAFD1, TRAJ47, TRAJ59, TRAJ7, TRAK2, TRAM1, TRAM1L1, TRAM2, TRAP1, TRAPPC12, TRAPPC2, TRAPPC2B, TRAPPC3, TRAPPC5, TRAPPC6B, TRAPPC8, TRAV17, TRAV3, TRAV6, TRAV8-2, TRAV8-6, TRBC1,
TRBV14, TRBV7-7, TRDJ1, TRDMT1, TRERF1, TREX1, TRH, TRIAP1, TRIB1, TRIB2, TRIM11, TRIM13, TRIM14, TRIM15, TRIM16L, TRIM2, TRIM24, TRIM26, TRIM27, TRIM3, TRIM33, TRIM35, TRIM36, TRIM37, TRIM4,
TRIM41, TRIM45, TRIM47, TRIM52, TRIM65, TRIM66, TRIM67, TRIM8, TRIO, TRIP10, TRIP12, TRIP4, TRIP6, TRMT1, TRMT10B, TRMT112, TRMT44, TRMT6, TRMT61A, TRMT61B, TRMT9B, TRMU, TRNAU1AP, TRNP1, TROAP,
TRPC1, TRPC3, TRPM3, TRPM4, TRPS1, TRPV2, TRUB1, TRUB2, TSC1, TSC22D1, TSC22D2, TSC22D4, TSEN34, TSEN54, TSG101, TSGA10, TSHZ2, TSHZ3, TSKU, TSLIG1, TSLIG3A, TSLIG3C, TSLP, TSN, TSNARE1,
TSPAN10, TSPAN14, TSPAN17, TSPAN2, TSPAN3, TSPAN4, TSPAN5, TSPO, TSPYL2, TSR2, TSR3, TSSK3, TSTD1, TSTD2, TTBK2, TTC1, TTC13, TTC14, TTC16, TTC19, TTC21A, TTC21B, TTC23, TTC23L, TTC24,
TTC29, TTC3, TTC32, TTC38, TTC39A, TTC39B, TTC39C, TTC4, TTC5, TTC7A, TTC7B, TTC8, TTC9C, TTF1, TTF2, TTI2, TTK, TTL, TTLL1, TTLL11, TTLL12, TTLL3, TTLL4, TTLL6, TTLL7,
TTLL9, TTPAL, TTYH1, TTYH2, TTYH3, TUBA1A, TUBA1B, TUBA1C, TUBB, TUBB2A, TUBB3, TUBB4B, TUBB6, TUBD1, TUBE1, TUBG1, TUBGCP5, TUBGCP6, TUFM, TUFT1, TULP3, TULP4, TUSC2, TUSC3, TUT1,
TUT4, TUT7, TVP23B, TVP23C, TWF1, TWF2, TXLNA, TXLNG, TXN, TXN2, TXNDC12, TXNDC15, TXNDC5, TXNDC9, TXNL4A, TXNRD2, TYK2, TYMS, TYRO3, TYROBP, TYSND1, TYW1, TYW5, TZMP1, U2AF2,
UAP1L1, UBA2, UBA5, UBA52, UBA6, UBALD1, UBALD2, UBAP1, UBAP2, UBAP2L, UBASH3B, UBB, UBC, UBE2A, UBE2C, UBE2D2, UBE2D3, UBE2E1, UBE2E2, UBE2G1, UBE2G2, UBE2I, UBE2J1, UBE2K, UBE2L5,
UBE2N, UBE2Q1, UBE2Q2, UBE2QL1, UBE2T, UBE2V1, UBE2V2, UBE2W, UBE2Z, UBE3B, UBE3D, UBE4A, UBE4B, UBIAD1, UBL3, UBL5, UBOX5, UBP1, UBQLN1, UBQLN2, UBQLN4, UBR1, UBR2, UBR3, UBR4,
UBTD1, UBTD2, UBTF, UBXN1, UBXN11, UBXN2A, UBXN4, UCHL5, UCK2, UCKL1, UCP2, UEVLD, UFD1, UGDH, UGP2, UHMK1, UHRF1, UIMC1, ULBP2, ULK2, ULK4, UMODL1, UNC119, UNC13B, UNC13D,
UNC50, UNC79, UNG, UNK, UNKL, UPF2, UPP1, UQCC1, UQCC5, UQCC6, UQCR11, UQCRFS1, UQCRH, UQCRHL, UQCRQ, URM1, UROD, USB1, USF1, USF2, USH1C, USHBP1, USO1, USP11, USP13,
USP15, USP19, USP2, USP20, USP21, USP22, USP24, USP25, USP27X, USP30, USP32, USP34, USP36, USP37, USP38, USP39, USP4, USP40, USP41P, USP42, USP45, USP48, USP49, USP5, USP53,
USP7, USP9X, USPL1, UTP15, UTP18, UTP25, UTP4, UTS2B, UVRAG, UVSSA, UXT, VAC14, VAMP1, VAMP3, VAMP4, VAMP5, VAMP8, VANGL1, VANGL2, VAPB, VARS1, VARS2, VASH1, VASH2, VASN,
VASP, VAT1, VAX2, VCF1, VCP, VCPIP1, VDAC2, VDAC3, VDR, VEGFA, VEGFB, VEPH1, VEZF1, VEZT, VGLL4, VHL, VIL1, VIM, VIPAS39, VIPR1, VKORC1, VKORC1L1, VMA12, VMA22, VMP1,
VOPP1, VPS13A, VPS13B, VPS13C, VPS13D, VPS26B, VPS26C, VPS28, VPS33A, VPS33B, VPS35, VPS36, VPS37B, VPS37C, VPS37D, VPS39, VPS41, VPS45, VPS4A, VPS50, VPS51, VPS72, VPS8, VRK2, VRK3,
VSIG10, VSIR, VSTM2A, VSTM2L, VSTM5, VTA1, VTN, VWA3B, VWA5B2, VWA8, WAC, WAPL, WASHC3, WASHC4, WASL, WBP1, WBP1L, WBP2, WBP2NL, WBP4, WDCP, WDFY2, WDR12, WDR18, WDR19,
WDR20, WDR24, WDR26, WDR3, WDR31, WDR36, WDR37, WDR38, WDR4, WDR43, WDR45, WDR45B, WDR48, WDR5, WDR53, WDR54, WDR59, WDR73, WDR74, WDR77, WDR82, WDR83, WDR87, WDR89, WDR90,
WDR91, WDSUB1, WEE1, WFDC1, WFDC11, WFDC2, WFDC3, WFDC5, WHR1, WHRN, WIPF2, WIPI2, WIZ, WLS, WNK1, WNK3, WNT10A, WNT10B, WNT2, WNT4, WNT5B, WSB2, WT1, WTAP, WWC1,
WWOX, WWP1, WWP2, XBP1, XIRP2, XKR4, XKR6, XKR9, XPA, XPNPEP3, XPO1, XPO4, XPO5, XPO6, XPOT, XRCC1, XRCC2, XRCC3, XRCC5, XRCC6, XRN1, XRN2, XRRA1, XTBD1, XXYLT1,
XYLT2, YAF2, YAP1, YARS1, YARS2, YBEY, YBX1, YBX3, YEATS2, YEATS4, YES1, YIF1A, YIF1B, YIPF1, YIPF3, YJU2B, YKT6, YLPM1, YME1L1, YPEL1, YRDC, YTHDC1, YWHAB, YWHAQ, YWHAZ,
ZAR1L, ZBED4, ZBED6, ZBED8, ZBED8L, ZBTB1, ZBTB11, ZBTB14, ZBTB17, ZBTB20, ZBTB21, ZBTB22, ZBTB25, ZBTB26, ZBTB35, ZBTB37, ZBTB38, ZBTB39, ZBTB4, ZBTB45, ZBTB46, ZBTB47, ZBTB5, ZBTB7A, ZBTB7B,
ZBTB7C, ZC2HC1A, ZC2HC1C, ZC3H10, ZC3H11A, ZC3H13, ZC3H14, ZC3H18, ZC3H3, ZC3H4, ZC3H6, ZC3H7A, ZC3H7B, ZC3HAV1, ZC3HAV1L, ZCCHC14, ZCCHC2, ZCCHC24, ZCCHC4, ZCCHC7, ZCCHC8, ZCCHC9, ZCRB1, ZCWPW1, ZDHHC1,
ZDHHC12, ZDHHC16, ZDHHC17, ZDHHC18, ZDHHC20, ZDHHC23, ZDHHC3, ZDHHC4, ZDHHC7, ZEB1, ZEB2, ZER1, ZFAND1, ZFAND2A, ZFAND2B, ZFAND3, ZFAND4, ZFAND5, ZFAND6, ZFHX2, ZFHX3, ZFHX4, ZFP1, ZFP14, ZFP28,
ZFP36L1, ZFP36L2, ZFP62, ZFP64, ZFP69, ZFP69B, ZFP90, ZFPL1, ZFTRAF1, ZFYVE1, ZFYVE16, ZFYVE21, ZFYVE27, ZFYVE9, ZGPAT, ZHX3, ZKSCAN4, ZKSCAN7, ZMAT2, ZMAT3, ZMIZ1, ZMIZ2, ZMYM2, ZMYM4, ZMYND12,
ZMYND8, ZNF114, ZNF132, ZNF136, ZNF140, ZNF141, ZNF142, ZNF143, ZNF148, ZNF16, ZNF160, ZNF174, ZNF175, ZNF18, ZNF181, ZNF184, ZNF189, ZNF197, ZNF202, ZNF205, ZNF211, ZNF212, ZNF213, ZNF217, ZNF221,
ZNF223, ZNF227, ZNF23, ZNF232, ZNF239, ZNF248, ZNF25, ZNF251, ZNF256, ZNF263, ZNF264, ZNF267, ZNF274, ZNF277, ZNF280D, ZNF286A, ZNF287, ZNF292, ZNF3, ZNF302, ZNF304, ZNF317, ZNF318, ZNF319, ZNF32,
ZNF322, ZNF324, ZNF329, ZNF333, ZNF335, ZNF34, ZNF343, ZNF346, ZNF350, ZNF354A, ZNF354B, ZNF354C, ZNF358, ZNF362, ZNF365, ZNF367, ZNF384, ZNF385A, ZNF385C, ZNF391, ZNF395, ZNF398, ZNF408, ZNF41, ZNF410,
ZNF414, ZNF417, ZNF420, ZNF425, ZNF428, ZNF43, ZNF432, ZNF436, ZNF438, ZNF445, ZNF446, ZNF449, ZNF451, ZNF461, ZNF462, ZNF470, ZNF471, ZNF483, ZNF488, ZNF497, ZNF500, ZNF501, ZNF503, ZNF507, ZNF510,
ZNF512, ZNF512B, ZNF513, ZNF514, ZNF517, ZNF524, ZNF527, ZNF529, ZNF534, ZNF541, ZNF544, ZNF547, ZNF549, ZNF552, ZNF554, ZNF557, ZNF565, ZNF566, ZNF567, ZNF568, ZNF580, ZNF581, ZNF584, ZNF585A, ZNF586,
ZNF589, ZNF592, ZNF593, ZNF605, ZNF606, ZNF609, ZNF611, ZNF614, ZNF616, ZNF618, ZNF622, ZNF623, ZNF628, ZNF629, ZNF638, ZNF639, ZNF641, ZNF644, ZNF646, ZNF653, ZNF654, ZNF655, ZNF664, ZNF667, ZNF668,
ZNF672, ZNF675, ZNF684, ZNF687, ZNF688, ZNF689, ZNF691, ZNF692, ZNF696, ZNF706, ZNF71, ZNF710, ZNF717, ZNF74, ZNF75A, ZNF75D, ZNF768, ZNF771, ZNF774, ZNF775, ZNF776, ZNF782, ZNF783, ZNF785, ZNF786,
ZNF788P, ZNF808, ZNF821, ZNF823, ZNF829, ZNF83, ZNF837, ZNF839, ZNF84, ZNF845, ZNF846, ZNF852, ZNF860, ZNF865, ZNF875, ZNF879, ZNFX1, ZNHIT1, ZNHIT2, ZNHIT3, ZNRF1, ZNRF2, ZP1, ZPBP, ZSCAN18,
ZSCAN2, ZSCAN20, ZSCAN21, ZSCAN22, ZSCAN26, ZSCAN30, ZSCAN32, ZSCAN9, ZSWIM3, ZSWIM4, ZSWIM7, ZSWIM8, ZSWIM9, ZW10, ZWILCH, ZYG11B, ZZZ3
